Organism: Mus musculus
Source: MSigDB 2026.2.Mm, Mammalian Phenotype Ontology

Members (77):
Adam17, Aida, Ap1m2, Apc, Arhgap17, Atp5if1, B3gnt6, Btbd8, Cdh1, Cdhr5, Cftr, Cldn15, Clock, Ctnnb1, Cyba, Dcc, Dnajc27, Epcam, Esr2, Fads1, Fam3d, Fpr2, Gatm, Glp2r, Gpa33,
Guca2a, Habp4, Hprt1, Inava, Itgb4, Lepr, Lgr5, Mad2l2, Man2c1, Map3k8, Mex3a, Mir139, Misp, Muc13, Muc2, Myc, Myd88, Ndst4, Nedd4l, Nlrp6, Nrip1, Olfm4, Pls1, Prap1, Prkdc,
Ptgs1, Rasa1, Rnf186, Sav1, Scnn1g, Slc12a2, Slc24a3, Slc6a4, Sting1, Stx2, Tcf7l2, Ten1, Terc, Tert, Tgfb2, Tgfb3, Thra, Ticam1, Tigar, Tlr4, Tmem258, Tmpo, Tnfaip8, Trp53, Tvp23b,
Vipr1, Vsig4

Gene list: MP_ABNORMAL_INTESTINAL_EPITHELIUM_PHYSIOLOGY
any functional anomaly of the cellular avascular layer of the digestive tube passing from the stomach to the anus
Exact source: MP:0014201
